# FU97

Organism: Homo sapiens
Source: Harmonizome dataset COSMIC Cell Line Gene CNV Profiles
Set type: cell line
Association: gene-cell line associations by copy number variation of gene across cell lines
Measurement: copy number variation by microarray

High copy number (3):
- PTPN1 (protein tyrosine phosphatase non-receptor type 1)
- UGT2B15 (UDP glucuronosyltransferase family 2 member B15)
- CDH18 (cadherin 18)

Low copy number (23):
SCARB1 ZNF664-RFLNA ZNF664 CCDC92 RFLNA DNAH10 RNF112 MFAP4 B9D1 MIR1180 MAPK7 EPN2-IT1 SACK1G SLC5A10 GRAP NCOR2 EPN2 EPN2-AS1 GRAPL SHISA6 DNAH9 ZNF18 MAP2K4
